microRNA set: glutamate:sodium symporter activity (GO:0015501)
Species: Mus musculus
Database: miEAA, GO Annotations indirect mature

microRNAs (48):
- mmu-miR-1188-5p
- mmu-miR-1264-3p
- mmu-miR-129-5p
- mmu-miR-1306-5p
- mmu-miR-139-5p
- mmu-miR-140-5p
- mmu-miR-149-5p
- mmu-miR-181a-5p
- mmu-miR-199a-3p
- mmu-miR-199b-3p
- mmu-miR-26a-5p
- mmu-miR-297a-5p
- mmu-miR-297b-3p
- mmu-miR-297b-5p
- mmu-miR-297c-5p
- mmu-miR-301b-3p
- mmu-miR-3100-3p
- mmu-miR-335-3p
- mmu-miR-340-5p
- mmu-miR-350-3p
- mmu-miR-377-3p
- mmu-miR-448-3p
- mmu-miR-466a-3p
- mmu-miR-466d-3p
- mmu-miR-466d-5p
- mmu-miR-466e-3p
- mmu-miR-466h-5p
- mmu-miR-466i-5p
- mmu-miR-466j
- mmu-miR-466k
- mmu-miR-466l-3p
- mmu-miR-466l-5p
- mmu-miR-466m-3p
- mmu-miR-466m-5p
- mmu-miR-466n-5p
- mmu-miR-466o-3p
- mmu-miR-467g
- mmu-miR-471-3p
- mmu-miR-488-3p
- mmu-miR-542-3p
- mmu-miR-547-3p
- mmu-miR-669i
- mmu-miR-669j
- mmu-miR-669m-5p
- mmu-miR-713
- mmu-miR-7b-5p
- mmu-miR-876-3p
- mmu-miR-9-5p
